GOBP_PIGMENT_METABOLIC_PROCESS
Mus musculus, MSigDB 2026.2.Mm, GO biological process

pigment metabolic process

Exact source: GO:0042440

Members (79):
Srrd Vhl Sox2 Tbx2 Pgrmc1 Ugt1a6a Ugt1a9 Cyb5r4 Atp7a Abcb10 Hmox1 Blvra Opn3 Alas1 Hmbs Hmox2 Slc24a5 Ctns Cpox Urod Ugt1a2 Atp5if1 Hnf1a Appl1 Dct
Cox10 Pomc Mfsd12 Ugt1a1 Ppox Ugt1a8 a Abcb7 Gipc1 Cyp2a5 Tmem14c Abcc2 Mc1r Abcb6 Ugt1a7c Zeb2 Slc7a11 Bcl2 Grk3 Lct Fech Slco1b2 Myo5a Slc45a2 Rab38
Rapgef2 Cdh3 Wnt5a Slc6a9 Cox15 Oca2 Cited1 Alas2 Abcg2 Snx3 Hemgn Slc11a2 Slc48a1 Ugt1a6b Fxn Alad Hpx Uros Flvcr1 Tyrp1 Blvrb Hebp1 Trpc1 Slco1a6 Pmel
Bdh2 Rpe65 Tyr Fam210b
